autosomal recessive cerebral arteriopathy with subcortical infarcts and leukoencephalopathy 2
Xenopus tropicalis, Alliance of Genome Resources disease annotations

A CADASIL characterized by alopecia, spondylosis, and progressive motor dysfunction and dementia. Onset is usually in the second or third decade that has material basis in homozygous or compound heterozygous mutation in the HTRA1 gene on chromosome 10q26.

Identifier: DOID:0061228
Synonyms: CARASIL2; CARASIL syndrome 2; CEREBRAL AUTOSOMAL RECESSIVE ARTERIOPATHY WITH SUBCORTICAL INFARCTS AND LEUKOENCEPHALOPATHY; Cerebrovascular Disease with Thin Skin, Alopecia, and Disc Disease; Familial Young-Adult-Onset Arteriosclerotic Leukoencephalopathy with Alopecia and Lumbago without Arterial Hypertension; HTRA1-RELATED CEREBRAL SMALL VESSEL DISEASE
Parent terms: is a autosomal recessive disease; is a spinal disease; is a CADASIL; is a cerebral infarction; is a Leukoencephalopathies; is a alopecia
Evidence codes: IEA electronic annotation

Associated genes (2):
- htra1 (htra serine peptidase 1): implicated via orthology, IEA based on HTRA1 (Hsa)
- htra4 (htra serine peptidase 4): implicated via orthology, IEA based on HTRA1 (Hsa)
